regulation of signal transduction
Homo sapiens, Harmonizome dataset GO Biological Process Annotations 2023

Any process that modulates the frequency, rate or extent of signal transduction. (Gene Ontology, GO_0009966)

Link: http://amigo.geneontology.org/amigo/term/GO_0009966
Set type: biological process
Association: gene-biological process associations from curated gene annotations
Measurement: association by literature curation

Genes (194):
NLRP12, CHRNA7, CD177, TIMP1, PRNP, KIF26A, SP100, RGS20, PTPN2, RGS16, ITGA3, IGFBP1, ZIC1, IGFBP4, NUP62, SIK2, SREBF2, VWA2, IRAK1, GNG7, SYNJ2BP, GPHB5, TMEM237, CMAHP, FUT7,
FOXL1, DCDC2, NCK1, PHIP, GAS1, GDNF, IFT81, ACVR1, SOCS5, ZDHHC3, TSPAN15, YJEFN3, PLSCR1, GRK1, CD24, RGS9, RIC8B, PPIA, VEPH1, SHARPIN, TULP3, CDKN2AIP, FRMPD1, UGCG, USP20,
CREBBP, CX3CL1, IGFBP6, BST1, FRRS1L, CDK13, IGFBP3, SH3TC2, LLGL1, ANKRD54, MPIG6B, GATA3, ZMYND11, SRC, PPP2R1A, SRMS, GALNT11, LLGL2, ACTRT1, KCTD16, UBTF, TMEM108, PLCE1, ZDHHC7, NCAM1,
SNW1, IGFBP2, KAZALD1, KCTD8, GSKIP, GRK5, GIT2, DGKQ, RGS2, INPP5D, DTNBP1, GNG4, DYNLT1, CAV3, PLCB1, CDC42SE2, ADIPOQ, NELL1, OTX2, YWHAG, CD63, AKR1C3, TMEM204, GIT1, FYN,
GLRX2, NUCKS1, TSPYL2, ZDHHC17, GRK6, PTCH1, MGLL, RORA, NCK2, CRK, SUMO1, SLC24A4, IGFBP5, LURAP1L, CD3E, MFNG, IRAK2, RGS14, ITGB1BP1, RGS11, CLU, IGFBPL1, FUZ, TSC2, LFNG,
ALOX15, RGS8, FGFR2, CD36, AMFR, TCF7L1, SOCS2, SIRT1, SULF1, PIGBOS1, KCTD12, LRRK2, MTCH1, CD55, DTX1, IGFBP7, RGS6, RGS12, LRIT3, PXN, PRAG1, HOMER1, SLC8A3, OGT, ERBB3,
NCLN, APP, HHIP, TREM2, SNX3, DOK5, ILK, FBXL17, CSK, STK11, POFUT1, CD46, BRAP, MDFIC, CRIPTO, INTU, RGS4, CCNK, RGS5, MZB1, PPP2CA, TSPEAR, CD80, TRIM5, SLC8A2,
SEMA5A, UBASH3B, GRK4, RFNG, NCOA5, GRK7, DLL1, PRKD1, USP33, RGS7, MAPK8IP2, RGS3, VHL, FFAR3, GLI1, ZFAND2B, PTPN1, ADCYAP1, RASGRP4
